Gene set: Simvastatin
Species: Homo sapiens
Database: Harmonizome dataset CTD Gene-Chemical Interactions
Description: A fatty acid ester comprising a dihydroxyheptanoic acid unit condensed into a lactone; a partially reduced naphthalene structure; and a 2,2-dimethylbutyric acyl substituent at C17. It is used as a cholesterol-lowering and anti-cardiovascular disease drug. (Chemical Entities of Biological Interest Ontology, CHEBI_9150)
Link: http://ctdbase.org/detail.go?type=chem&acc=D019821
Set type: chemical
Association: gene-chemical associations by manual literature curation
Measurement: association by literature curation

Genes (278):
ABCA1, ABCB1, ABCB11, ABCC2, ABCC3, ACTA2, ADIPOQ, ADRB1, AGER, AGT, AKT1, ANGPT1, ANGPT2, ANXA1, ANXA3, APMAP, APOA1, APOA4, APOB, APOE, APOM, APP, ATF2, ATF6, ATM,
ATP2A2, BAD, BAX, BBC3, BCL2, BCL2L1, BGLAP, BIRC2, BIRC3, BIRC5, BMP2, BMPR2, CACNA1C, CACNA1H, CALB2, CALD1, CAPZA1, CAPZA2, CASP1, CASP12, CASP3, CASP6, CASP7, CASP8, CASP9,
CAT, CAV1, CAV2, CBS, CCL2, CCL5, CCN2, CCND1, CCR2, CCR5, CD40, CD40LG, CD44, CD83, CD86, CDC25B, CDC42, CDH5, CDK1, CDK2, CDK4, CDKN1A, CDKN1B, CDKN2A, CDKN2D,
CETP, CFLAR, CHAT, CHUK, CIITA, CKM, CLCN3, CORO1A, CREB1, CRP, CTNNB1, CTSS, CTTN, CXCL1, CXCL10, CXCL2, CXCL8, CYP2C8, CYP3A4, DGAT1, DHCR24, DIABLO, DNM1L, DRD1, DRD2,
DUSP1, EDN1, EDNRA, EGFR, EGR1, EIF4EBP1, ENO1, ENTPD1, EPO, EPOR, F2, F3, FDFT1, FLOT1, FLT1, FOS, FOSB, FOSL1, FOSL2, FOXO1, FOXO3, GATA6, GDI2, GJA1, GSK3B,
GSTP1, H2AX, HIF1A, HLA-DRA, HMGCR, HMOX1, HRAS, HSF1, HSP90AA1, HSPA4, HSPA5, HSPA8, HTRA2, ICAM1, IFNG, IGF1R, IKBKB, IL10, IL12B, IL13, IL17A, IL17F, IL1B, IL21, IL22,
IL27, IL2RA, IL4, IL6, IRF4, ITGAL, ITGAM, ITGB1, ITGB2, ITGB4, JAK1, JAK2, JUN, JUNB, KCNH2, KDR, KRAS, LCAT, LDLR, LEP, LHB, LPA, LPL, MAP1LC3B, MAP3K7,
MAPK1, MAPK14, MAPK3, MAPK8, MAPK9, MDH1, MDM2, MMP1, MMP2, MMP9, MPO, MRAS, MTHFR, MTOR, MUC5AC, MYH10, NDRG1, NFATC3, NFE2L2, NFKB1, NFKBIA, NOS2, NOS3, NOTCH1, NPPB,
NR1I2, NR1I3, PARP1, PCNA, PDGFB, PHB2, PLA2G2A, PLA2G7, PLAT, PMAIP1, PON1, PPARA, PPARG, PPP1R12A, PPP1R14A, PTEN, PTGES, PTGS2, PTK2, PXN, RAC1, RAC2, RAC3, RAF1, RAP1A,
RASGRF1, RB1, RELA, RETN, RHOA, RYR2, S100A6, SCARB1, SELE, SELP, SERPINE1, SLC6A4, SLCO1B1, SMAD1, SMAD2, SMAD3, SMAD5, SMAD9, SOCS4, SP7, SPP1, SREBF1, SREBF2, STAT1, STAT3,
STAT5A, STAT6, STK11, TAB1, TEK, TFRC, TGFB1, THBD, TLR2, TLR4, TNF, TNFRSF4, TNFSF10, TNFSF4, TP53, TPT1, TYMS, VASP, VCAM1, VCL, VDAC1, VEGFA, VIM, VWF, WNT4,
WNT5A, XBP1, XIAP
